SPC24 (Saccharomyces cerevisiae): relations recorded in curated interaction databases

SPC24 interacts with CCR4 (BioGRID) [PMID 29158339]; CHC1 (IntAct) [PMID 11805837]; CNN1 (IntAct/BioGRID) [PMID 9520439, 17634282, 22561345, 22561346, 23334295, 25716979]; DIA4 (BioGRID) [PMID 22875988]; DSN1 (IntAct/BioGRID) [PMID 14565975, 21107429, 21179020, 22561345, 23334295, 23589891 and 3 more]; ENO1 (IntAct) [PMID 11805837]; FPR3 (IntAct) [PMID 21179020]; KXD1 (BioGRID) [PMID 22875988]; MID1 (BioGRID) [PMID 9520439]; MRE11 (BioGRID) [PMID 9520439]; NBP1 (IntAct) [PMID 21179020]; NDC1 (IntAct) [PMID 21179020]; NDC80 (IntAct/BioGRID) [PMID 9520439, 11179222, 11266451, 11782438, 11952896, 12408861 and 18 more]; NSL1 (IntAct) [PMID 21179020, 23334295]; NUF2 (IntAct/BioGRID) [PMID 11179222, 11266451, 12408861, 15371542, 15809444, 16429126 and 6 more]; NUP133 (IntAct) [PMID 21179020]; NUP188 (IntAct) [PMID 21179020]; RAD50 (IntAct/BioGRID) [PMID 11087867]; RRP15 (BioGRID) [PMID 17634282]; SAP1 (BioGRID) [PMID 17634282]; SFI1 (IntAct) [PMID 21179020]; SMC5 (IntAct/BioGRID) [PMID 10688190, 22875988]; SPC25 (IntAct/BioGRID) [PMID 9520439, 11087867, 11179222, 11266451, 11805837, 11952896 and 18 more]; SSA1 (IntAct) [PMID 19536198]; STF1 (BioGRID) [PMID 22875988].
SPC24 interacts with UBR2 (BioGRID) [PMID 23408894]; VPS52 (BioGRID) [PMID 22875988].
SPC24 is in a complex with NDC80 (IntAct) [PMID 12925767, 14681455, 15509863, 15661517]; NUF2 (IntAct) [PMID 12925767, 14681455, 15509863, 15661517]; SPC25 (IntAct) [PMID 12925767, 14681455, 15509863, 15661517].